Organism: Homo sapiens
Source: Harmonizome dataset GO Biological Process Annotations 2015
Set type: biological process

Genes (788):
A4GALT, AAAS, ABCA1, ABCA12, ABCA4, ABCA7, ACAA2, ACTB, ACTG1, ADAM2, ADIPOQ, ADORA1, AFG3L2, AGRN, AHNAK2, AIF1, AKT1, AKT2, ALKBH7, AMN, ANK1, ANK2, ANK3, ANKFY1, ANKLE2,
ANO3, ANO4, ANO6, ANO7, ANO9, ANXA2, ANXA7, AP1B1, AP1G1, AP1M1, AP1M2, AP1S1, AP1S2, AP1S3, AP2M1, AP3D1, APOE, ARCN1, ARF1, ARFGAP1, ARFRP1, ARHGAP26, ARL6, ARL6IP1, ARRB1,
ASPSCR1, ATF2, ATG3, ATG4A, ATG4B, ATG4C, ATG4D, ATG7, ATG9A, ATP10A, ATP10B, ATP10D, ATP11A, ATP11B, ATP11C, ATP1B1, ATP1B3, ATP8A1, ATP8A2, ATP8B1, ATP8B2, ATP8B3, ATP8B4, ATP9A, ATP9B,
AZIN2, BAD, BAG4, BAIAP2, BAIAP2L1, BAIAP2L2, BAK1, BANF1, BAX, BBS1, BBS2, BCL2, BCL2L1, BCL2L11, BET1, BET1L, BID, BIN2, BLOC1S1, BLOC1S2, BLOC1S3, BLOC1S4, BLOC1S6, BLZF1, BNIP1,
BNIP3, BNIP3L, BSG, C2CD4A, C2CD4B, C2CD5, CACNA1A, CACNB1, CALCR, CAMK2A, CAPN3, CATSPER1, CAV1, CAV2, CAV3, CCDC88A, CCNB1, CCNB2, CD2, CD24, CD9, CDC50A, CDH1, CDK1, CDK5,
CHCHD3, CHCHD6, CHM, CHMP1B, CHMP2A, CHMP2B, CHMP4A, CHMP4B, CHMP4C, CHMP5, CHMP6, CHMP7, CHP1, CHRNB1, CLINT1, CLIP1, CLN3, CLN8, CLTA, CLTC, CLU, CNEP1R1, CNP, CNTN2, CNTNAP2,
COPA, COPB1, COPB2, COPE, COPG1, COPZ1, COX18, CPE, CRB1, CRB3, CRISP1, CTDNEP1, CXCR4, DAB2, DCSTAMP, DDOST, DENND4C, DHCR24, DLG1, DLG2, DLG3, DLG4, DMPK, DNAJA3, DNAJC6,
DNM1L, DNM2, DOC2A, DOC2B, DOCK1, DOCK2, DOK7, DPP10, DPP6, DTNBP1, DVL1, DYSF, EEA1, EHD2, EHD3, ELMO1, EMD, EMP2, EPB41L3, EQTN, ETV5, EXOC1, EXOC2, EXOC3, EXOC4,
EXOC5, EXOC6, EXOC7, EXOC8, EYA2, FA2H, FAT4, FCER1G, FCGR1A, FCHO2, FERMT2, FGF13, FIS1, FLNA, FNBP1L, FTH1, FTL, GABARAP, GABARAPL1, GABARAPL2, GAS6, GBF1, GCA, GCC2, GDAP1,
GDNF, GJA1, GJB1, GJB2, GJC1, GLDN, GNAI3, GNPAT, GOLGA4, GOLGA7, GOLPH3, GOSR1, GOSR2, GPER1, GPHN, GPR158, GRIK2, GRIK5, GSN, GULP1, HACE1, HEBP2, HGS, HPS6, HSP90AA1,
HSPA4, HSPA8, HTT, HYAL2, ICMT, IFT122, IL1RAPL1, INPP5K, IRAG2, ITGA4, ITGAL, ITGB1, ITGB1BP1, ITGB2, ITGB7, IZUMO1, IZUMO1R, JSRP1, KCNIP2, KCNIP3, KCNIP4, KCNN4, KIF13A, KIF3A, KIF3B,
KIFAP3, KRT18, LETM1, LIN7A, LIN7B, LIN7C, LMNA, LNPEP, LPCAT2, LPIN1, LRP4, LRRC4, LRRTM4, LRSAM1, MACF1, MADCAM1, MAGI2, MAL, MAP1LC3A, MAP1LC3B, MAP1LC3B2, MAP1LC3C, MAP7, MBP, MFF,
MFGE8, MFN1, MFN2, MICALL1, MIEF1, MIEF2, MITD1, MOAP1, MT3, MTCH1, MTCH2, MTSS1, MTSS2, MUSK, MYADM, MYH10, MYH2, MYH4, MYH9, MYL12A, MYMK, MYO18A, MYO1C, MYO5A, MYO6,
MYOC, MYOF, MYRF, NAIF1, NAPA, NAPB, NAPG, NCF1, NDEL1, NDRG1, NDUFA13, NECTIN2, NEK6, NEK9, NFASC, NKD2, NLGN1, NLGN2, NLGN3, NLGN4X, NME7, NPC1, NPLOC4, NRCAM, NRXN1,
NRXN2, NSF, NSFL1C, NUP107, NUP133, NUP153, NUP155, NUP160, NUP188, NUP205, NUP210, NUP214, NUP35, NUP37, NUP42, NUP43, NUP50, NUP54, NUP58, NUP62, NUP85, NUP88, NUP93, NUP98, OGA,
OMA1, OPA1, OPTN, OSBPL8, OTOF, P2RX7, P2RY1, PACS1, PACS2, PACSIN1, PACSIN2, PACSIN3, PAFAH1B1, PAK1, PALM, PALS1, PARD3, PDCD6IP, PDZD11, PEX16, PEX19, PEX26, PEX3, PEX5, PICK1,
PIGR, PIGW, PIP5K1A, PLD6, PLEKHF1, PLK1, PLSCR1, PLSCR2, PLSCR3, PLSCR4, PMAIP1, PMP2, POM121, PPIF, PPIL2, PPP2CA, PPP2R1A, PPP2R2A, PPT1, PREB, PRELID1, PRKAA2, PRKAB1, PRKAB2, PRKAG1,
PRKAG2, PRKAG3, PRKCA, PRKCB, PRKCI, PRKCZ, PRKG2, PTCH1, PTEN, PTPRD, PUM1, RAB10, RAB11A, RAB12, RAB13, RAB14, RAB15, RAB20, RAB26, RAB31, RAB34, RAB37, RAB38, RAB39A, RAB3A,
RAB3B, RAB3C, RAB3D, RAB3IP, RAB40A, RAB40AL, RAB40B, RAB40C, RAB4A, RAB7A, RAB8A, RAB8B, RAB9A, RAB9B, RABEP1, RABGEF1, RABIF, RAC1, RAE1, RALA, RALGAPA2, RALGAPB, RAMP1, RAMP2, RAMP3,
RANBP2, RAP2A, RAPGEF2, RAPGEF6, RAPSN, RBSN, REEP2, REEP3, REEP4, RELN, RER1, RFT1, RFTN1, RHOT1, RHOT2, RIMS1, ROPN1B, RPH3A, RPH3AL, RPL10, RPL10A, RPL11, RPL12, RPL13, RPL13A,
RPL14, RPL15, RPL18, RPL18A, RPL19, RPL21, RPL22, RPL23, RPL23A, RPL24, RPL26, RPL26L1, RPL27, RPL27A, RPL28, RPL29, RPL3, RPL30, RPL31, RPL32, RPL34, RPL35, RPL35A, RPL36, RPL36A,
RPL37, RPL37A, RPL38, RPL39, RPL3L, RPL4, RPL41, RPL5, RPL6, RPL7, RPL7A, RPL8, RPL9, RPLP0, RPLP1, RPLP2, RPN1, RPN2, RPS10, RPS11, RPS12, RPS13, RPS14, RPS15, RPS15A,
RPS16, RPS17, RPS18, RPS19, RPS2, RPS20, RPS21, RPS23, RPS24, RPS25, RPS27, RPS27A, RPS28, RPS29, RPS3, RPS3A, RPS4X, RPS4Y1, RPS5, RPS6, RPS7, RPS8, RPS9, RPSA, RTL10,
RTP3, RTP4, S100A10, SAMD9L, SAMM50, SAR1B, SCLT1, SCN3B, SDCBP, SEC11A, SEC11C, SEC13, SEC22A, SEC22C, SEC23A, SEC24A, SEC24B, SEC24C, SEC24D, SEC31A, SEC61A1, SEC61B, SEC61G, SEC62, SEC63,
SEH1L, SERP1, SERPINA5, SFN, SGCD, SGCG, SGCZ, SGIP1, SH3D19, SH3GL2, SH3PXD2B, SH3TC2, SHANK3, SLC2A4, SLC9A1, SNAP23, SNAP25, SNAP29, SNAP47, SNAPIN, SNCA, SNF8, SNX3, SNX33, SNX9,
SOD1, SPAG4, SPAM1, SPCS1, SPCS2, SPCS3, SPESP1, SPTA1, SPTB, SPTBN1, SPTBN4, SRC, SRP14, SRP19, SRP54, SRP68, SRP72, SRP9, SRPRA, SRPRB, SSNA1, SSR1, SSR2, SSR3, SSR4,
STAM, STAM2, STAP1, STOML2, STX10, STX11, STX12, STX16, STX17, STX18, STX19, STX1A, STX1B, STX2, STX3, STX4, STX5, STX6, STX7, STX8, STXBP1, STXBP3, SUMO1, SUN1, SUN2,
SUN3, SUN5, SYNDIG1, SYNE2, SYNGAP1, SYP, SYS1, SYT1, SYT10, SYT11, SYT12, SYT13, SYT14, SYT16, SYT17, SYT2, SYT3, SYT4, SYT5, SYT6, SYT7, SYT8, SYT9, SYTL1, SYTL2,
SYTL3, SYTL4, SYTL5, TAFAZZIN, TAOK2, TARDBP, TBC1D1, TBC1D4, TC2N, TECPR1, TESC, THBS1, THEM4, TIE1, TIMM10, TIMM22, TIMM50, TIMM9, TJP1, TMED10, TMED2, TMEM43, TNIK, TOMM22, TOR1A,
TOR1AIP1, TOR1B, TP53, TPR, TPST2, TRAM1, TRDN, TRIAP1, TRIM72, TSC2, TSG101, TSNARE1, TXNDC5, UBA52, UBB, UBC, UBXN2A, UBXN2B, UPK2, USO1, USP30, VAMP1, VAMP2, VAMP3, VAMP4,
VAMP5, VAMP7, VAMP8, VAPA, VAPB, VAV3, VCPIP1, VPS25, VPS28, VPS33B, VPS36, VPS37A, VPS37B, VPS37C, VPS37D, VPS41, VPS4A, VPS4B, VRK1, VTA1, VTI1A, VTI1B, WASL, WDR19, WHAMM,
WIPI2, XKR8, YKT6, YWHAB, YWHAE, YWHAG, YWHAH, YWHAQ, YWHAZ, ZDHHC22, ZDHHC23, ZFYVE27, ZMPSTE24

Set: membrane organization
A process which results in the assembly, arrangement of constituent parts, or disassembly of a membrane. A membrane is a double layer of lipid molecules that encloses all cells, and, in eukaryotes, many organelles; may be a single or double lipid bilayer; also includes associated proteins. (Gene Ontology, GO_0061024)
Link: http://amigo.geneontology.org/amigo/term/GO:0061024
